Organism: Homo sapiens
Source: Probes & Drugs

Targets (5):
- ALDH1A1 (aldehyde dehydrogenase 1 family member A1): biochemical pActivity 4.4
- AMPC: biochemical pActivity 4.05
- IMPA1 (inositol monophosphatase 1): biochemical pActivity 5.5
- SMN1 (survival of motor neuron 1, telomeric): biochemical pActivity 4.9
- TGR: biochemical pActivity 4.4

Compound: WAY-333199
